Organism: Homo sapiens
Source: Harmonizome dataset Pathway Commons Protein-Protein Interactions
Set type: interacting protein
Association: protein-protein associations from low-throughput or high-throughput protein-protein interaction data
Measurement: association by data aggregation

Genes (628):
PRKDC, PRKAA1, THRAP3, SCARB1, CLPB, NAPG, RPS6KA3, SEPTIN11, CAPNS1, SUN2, HIP1R, CDK11A, ACSF2, COLGALT1, EXOC6, VPS28, HYOU1, OSBPL8, VPS35, RABL2A, HOOK1, DYNC1I2, CDC42BPB, ASAH1, TFRC,
SKP1, BSG, CISD2, RMND1, ARHGEF1, ELMO3, RB1, CLASP2, STX3, ITPK1, SEC22B, VRK1, PITPNA, SNTB2, SAP18, ARHGEF10L, SERPINA1, EXOC2, KHDRBS1, AP2B1, RHOF, RHOG, SUMO2, UNC93B1, HAX1,
CDC42, CELSR1, RAB2A, ANXA9, STAT5B, CDK5, ARAP3, GAA, WASHC4, SMC1A, USP4, TGFBRAP1, WLS, NAPA, RIC8A, COPB1, CDC23, ERGIC2, ICAM1, RANBP1, NUP133, BLOC1S1, EXOC7, MYOF, EXO1,
TXLNA, HLA-B, KLC1, PIK3R1, ADGRE5, ARHGAP17, DOCK1, SACM1L, LYN, DIAPH1, VCP, STAT6, SH2D3A, SNCA, SEPTIN9, ZWILCH, CLTA, ANAPC7, LIMA1, DNM1L, EXPH5, PGAM5, RAB1A, ROCK1, IGF2R,
PLAUR, ECSIT, ARL15, SNX5, CPLX1, PDCD4, RAB13, VPS16, PPP2R1B, AP2A1, UBC, TREML2, OSBP, SNX12, EGFR, DYNLRB1, L1CAM, VPS51, PLA2G4A, COPZ1, ZW10, MVP, VPS18, SNX3, TMED1,
YKT6, GALC, RINT1, PLEKHF2, NEU1, SCARB2, RAP1A, PIGS, USP9X, CLPTM1, HOOK2, SEPTIN2, TIAM1, TBC1D9B, ATP2A2, VAPA, RAB9A, SNAP29, CLN5, MAN2B1, SEC61A1, LEMD3, SNAPIN, HIP1, TTC19,
EXOC1, RAB25, ARAF, PHLDA2, ANXA6, AP3S1, GTPBP1, PCTP, PLEKHA1, RIN1, CALM1, MTOR, FOLR1, MAPK3, CD44, TTI1, FERMT1, ATP6V1A, CTSD, GM2A, TLN1, SNRPA1, GAPVD1, SCYL1, MAP2K4,
TPM3, VPS37B, BTD, RAP1GDS1, TBC1D10B, TCERG1, PSEN1, MAPK14, NEDD1, RAB18, MAP2K3, ATP6V1E1, MAFF, STK38, TRAPPC4, NCEH1, VPS37C, SNX17, NCSTN, PTPN6, COPB2, TPP1, TAP2, SNX27, VAC14,
NKIRAS2, CFTR, SNX13, TSC1, RPS6KA4, DGKQ, SMAD9, ITGAV, ADRM1, CASK, STAT1, PPP2R2A, LSG1, PIGT, SCFD2, PPP1CA, MAPK1, LAMP1, TUBB4A, HCLS1, XPOT, STOML2, PPT1, CLCA1, SEPTIN7,
BRCA1, STX7, ZBED1, ARHGEF2, SYNJ2BP, RAB8A, MAPKAPK2, ACP2, STAM, HGS, GOLGA7, XPNPEP3, SNX15, ATP6AP1, BACE1, CDIPT, SMAD2, CLU, FKBP9, GSK3B, FBXO6, RALB, P4HTM, VPS33A, MAP2K2,
NCAPG, PLIN3, SMARCC2, MAPK13, VPS26A, STAT3, SEPTIN10, DYNC1LI1, DOCK5, CHMP6, RAB35, RAB43, BAIAP2, TJP3, SIGMAR1, PPM1B, SNX2, HTT, EHD4, CRTAP, VTA1, SETD3, LAMA5, SNX14, SIAE,
MOB1B, APOA2, REPS1, PMF1, STAT5A, LAMTOR3, RAP2B, U2AF1, ABR, VPS25, NF2, RAB3GAP2, GLMP, LIN7C, COG4, LANCL1, LRBA, DCTN2, HSP90B1, HSPA13, EPHB2, BCAT1, RAB1B, MAP1S, ERLIN2,
TNFAIP8, PDZD8, HSPA1B, EPB41L5, MOSPD2, RAB7A, TUBB, NOMO1, PLOD2, ATP6V1C2, ARL6IP1, MARCKS, STX4, TUBGCP2, RPS6KA1, RHEB, TJP2, APMAP, FLII, CAB39, KPNB1, EXOC4, SNF8, EYS, VAPB,
TBC1D15, STX5, USE1, ZFPL1, VASP, P4HA1, ARL2, PTPN1, BIN1, PDS5A, CLTCL1, TELO2, SHD, MON2, SURF4, NSF, ATP6V0C, SCAMP4, TAGLN2, FIG4, BLOC1S4, CD276, FGD4, LAMB2, GOLPH3,
RSU1, XPO4, VPS11, GOPC, HEXA, MCM2, OXSR1, GOSR1, NRAS, COL5A1, SLC30A9, RUFY1, STEAP3, SCAMP2, SNX6, SUMF1, WASH2P, GDI2, ERO1A, SNX9, CDH1, TMX3, STT3B, STX12, SRSF5,
SNX7, PCYOX1, MYO6, STK39, PTK2, NEK9, PRKAR2A, DSG1, TRAPPC5, NAAA, APPL2, GOSR2, MAD2L1, AP2A2, CIB1, ADCY8, TSPEAR, FBN1, RRAS2, VPS39, RAB5B, HSPA7, GTF2F1, USO1, GRN,
ITGB1, PTPN9, TM9SF1, TMOD3, GRTP1, ARFRP1, DNASE2, TAOK1, YIF1A, ATP6V1H, NEK6, BTN2A1, GLB1, SGSH, KNTC1, CTSA, PDS5B, ATP6V1B2, XPO1, SNX1, COG5, PLA2G15, HAUS3, CD1B, PACSIN2,
BAG3, WFS1, SCAMP1, SH3BP1, PIK3R4, SYK, KIF5B, BCAP31, LGALS3BP, PTP4A1, SEL1L, PLEK2, PRKAB1, RHOA, AP3B1, ITGA5, AP1S1, NAGLU, ATG3, SDF4, TAOK3, FKBP10, TBC1D1, BLOC1S2, CD109,
BNIP1, STXBP2, MAPK8, DNAJA1, AP3D1, ARHGAP8, NUP210, RBX1, GNA11, ANKFY1, SNAP23, KIF11, SMAD4, TRAPPC3, ARL5A, PRKAG1, PHLDA3, WDFY3, EPB41L2, DOP1B, RYK, HSPB1, POFUT4, SMC4, COPE,
ERBIN, RHOT2, VPS45, NPC1, STXBP3, ADNP, IRF9, OSBPL3, MVB12A, CANX, VPS33B, GBA1, SGK3, ILK, ATR, ATP6V1D, ARHGEF26, SH3GLB2, VPS36, NF1, NUDC, CLINT1, XPO7, CSNK1D, PODXL2,
SEPTIN8, TSG101, EXOC8, CUX1, TAP1, RAC1, DYNLL1, P3H1, ABI1, TRIM28, RAB21, SNX4, ARHGAP18, TJP1, VPS52, EMC1, PTK2B, SNHG32, ERGIC1, SMC3, LAMC1, SEC31A, GPRC5A, RPS6KA5, PLXNB2,
DUSP3, SQOR, WASHC5, DYNC1LI2, GBF1, RAB5A, RALA, JAK1, CALR, GOLT1B, NIBAN2, CKAP5, LAMP2, ERBB3, EXOC3, NRF1, AP2M1, SEC61B, SNX8, SPC25, STX17, STARD7, FNBP1L, ARCN1, M6PR,
KLC4, TNK1, ITGA3, URGCP, GDAP1, STT3A, ECE1, VPS29, EXOC5, SGCG, TXNDC15, PITPNM1, PLOD1, RANGAP1, PCMT1, UBE3A, USP48, CHEK1, CSNK2A2, C1QBP, VAMP3, CDK1, PLOD3, CD36, CLCN7,
SFT2D2, HSPA9, A2M, PICK1, SEC61G, RAB20, ARL8B, GADD45GIP1, SCAMP3, HAUS1, STX18, ARHGAP1, EHD1, ATP1B3, DTNBP1, TBC1D17, SH3GL2, COG3, P4HA2, FGD3, STOM, TBC1D4, CHP1, GOLPH3L, CDC42SE2,
TPBG, SH3GLB1, RRAS, ARFGEF1, GOLIM4, WSB1, SLC3A2, RHOT1, COPS6, AP3M1, DPP7, WDFY1, KLC2, ACAP2, GNAQ, OSBPL11, SELENBP1, CDC42BPG, PIGR, GUSB, SSR1, IST1, ELOB, ARF6, ARFGEF2,
AGK, LNPEP, GNS

Gene list: PSAP
prosaposin. This gene encodes a highly conserved glycoprotein which is a precursor for 4 cleavage products: saposins A, B, C, and D. Each domain of the precursor protein is approximately 80 amino acid residues long with nearly identical placement of cysteine residues and glycosylation sites. Saposins A-D localize primarily to the lysosomal compartment where they facilitate the catabolism of glycosphingolipids with short oligosaccharide groups. The precursor protein exists both as a secretory protein and as an integral membrane protein and has neurotrophic activities. Mutations in this gene have been associated with Gaucher disease, Tay-Sachs disease, and metachromatic leukodystrophy. Alternative splicing results in multiple transcript variants encoding different isoforms. [provided by RefSeq, Jul 2008] (NCBI Entrez Gene Database, 5660)
Link: http://www.ncbi.nlm.nih.gov/gene/5660
